Organism: Homo sapiens
Source: MSigDB 2026.2.Hs, Human Phenotype Ontology

Members (6):
ATP6V1B2, GJA1, HOXA13, IFT140, MAU2, TBX3

Gene list: HP_APLASIA_OF_THE_5TH_FINGER
Aplasia of the 5th finger. Absent 5th (little) finger. [https://orcid.org/0000-0002-0736-9199]
Exact source: HP:0009238
